GO term: CBM complex
Species: Xenopus tropicalis
Database: Gene Ontology annotations
Description: A protein complex comprising Bcl10, MALT1 and a CARD domain-containing protein (CARD9, CARD10 or CARD11); plays a role in signal transduction during NF-kappaB activation.
Identifier: GO:0032449
Synonyms: CARMA1-BCL10-Malt1 complex
Parent terms: is a intracellular protein-containing complex
Aspect: cellular component
Evidence codes: IBA biological aspect of ancestor

Genes annotated directly (2):
- bcl10 (BCL10, immune signaling adaptor): part of, IBA
- card9 (caspase recruitment domain family member 9): part of, IBA
